immune response
Danio rerio, Gene Ontology annotations

Any immune system process that functions in the calibrated response of an organism to a potential internal or invasive threat.

Identifier: GO:0006955
Parent terms: is a immune system process; is a response to stimulus
Child terms with annotated genes: adaptive immune response (19); organ or tissue specific immune response (2); cell activation involved in immune response (23); inflammatory response to antigenic stimulus (1); leukocyte migration involved in immune response (2); humoral immune response (24); type 2 immune response (1); innate immune response (160)
Aspect: biological process
Evidence codes: IBA biological aspect of ancestor; IDA direct assay; IEA electronic annotation; IMP mutant phenotype; ISS sequence or structural similarity

Genes annotated directly (14):
- c3a.3 (complement C3a, tandem duplicate 3): acts upstream of or within, IDA PMID:29572872
- c6.1 (complement component 6, duplicate 1): acts upstream of or within, IDA PMID:29572872 | involved in, IEA
- c6.2 (complement C6, tandem duplicate 2): acts upstream of or within, IDA PMID:29572872 | involved in, IEA
- c9 (complement C9): acts upstream of or within, IDA PMID:29572872 | involved in, IEA
- cfb (complement factor B): acts upstream of or within, IDA PMID:29572872
- cfp (complement factor properdin): acts upstream of or within, IDA PMID:23416932
- ifng1r (interferon gamma related): acts upstream of or within, IDA PMID:16005068 | involved in, IEA
- il10 (interleukin 10): acts upstream of or within, IDA PMID:29572872 | involved in, IEA
- il11a (interleukin 11a): acts upstream of or within, IDA PMID:29572872
- il1b (interleukin 1, beta): acts upstream of or within, IDA PMID:15752547 | involved in, IEA
- mstnb (myostatin b): acts upstream of or within, IMP PMID:29175471
- nrros (negative regulator of reactive oxygen species): involved in, ISS
- tlr2 (toll-like receptor 2): acts upstream of or within, IMP PMID:31747871 | involved in, IEA
- tnfb (tumor necrosis factor b (TNF superfamily, member 2)): acts upstream of or within, IDA PMID:29572872 | involved in, IEA; IBA

Genes annotated directly: involved in, IEA (81):
b2m c7a c7b c7bl c8b ccl19a.2 ccl19b ccl20a.4 ccl20l ccl25a ccl25b ccl27a ccl32b.3 ccl33.2 ccl33.3 ccl34b.1 ccl34b.4 ccl34b.8 ccl36.1 ccl38.1 ccl38a.3 ccl38a.4 ccl38a.5 ccl39.2 ccl39.6
cd40lg chadla cst7 cxcl-c13b cxcl11.1 cxcl11.3 cxcl11.4 cxcl11.6 cxcl11.7 cxcl11.8 cxcl13 cxcl18a.1 cxcl8a cxcl8b.1 cxl34c enpp2 enpp2l fas ifnphi1 il15l il2 irak1bp1 lta mhc2d4b mhc2d8.35a1
mhc2d8.35b2 mhc2d8.45b1 mhc2d8.46a mhc2daa mhc2dbb mhc2dga mhc2dhb nfil3 prf1.7 prf1.8 prf1.9 prg4a prg4b ptx3a ptx3b si:ch211-158d24.4 si:ch73-226l13.2 si:dkey-220k22.3 si:dkey-23c22.9 stat2 tlr4al tlr4ba tlr4bb tlr5a tnfsf11
tnfsf13 tnfsf14b tyrobp vtnb zgc:153759 zmp:0000001127

Genes annotated directly: involved in, IBA (64):
ackr3a ackr4a ackr4b asgr1a asgrl1 ccr12a ccr12b.2 ccr2 ccr6a ccr6b ccr9a ccr9b cd2 cd209 cd276 cd58 cxcr2 cxcr3.1 cxcr3.2 cxcr3.3 dcsignlg hhla2a.1 hhla2b.1 hhla2b.2 ifi44a1
ifi44a7 ifi44a8 ifi44c2 ifi44f3 ifi44f5 igldcp illr2 illr3 map3k7 marchf1 mhc1lba mhc1lda mhc1lga mhc1lja mhc1lla odam pglyrp6 rxfp3.2a rxfp3.3a1 rxfp3.3a2 rxfp3.3a3 si:cabz01036022.1 si:cabz01093077.1 si:ch211-132g1.4 si:ch211-207g17.3
si:ch73-343l4.8 si:dkey-11f4.16 si:dkey-15j16.3 si:dkey-192g7.3 si:dkey-23a13.2 si:dkey-52p2.5 si:dkey-9i23.4 si:dkey-9i23.5 si:dkeyp-77h1.4 vcana vtcn1 xcr1a.1 xcr1b.3 zgc:154125

Further genes annotated to more specific terms (191):
tmsb, trim35-23, btr04, bspry, c1qc, ftr59, ftr12, stat1b, trim62.1, ptena, prf1.5, pycard, dapk1, traf3ip2l, adam15, hist2h2l, shfl, plxna1a, rnaset2, trim35-10, batf, gpr183b, ifit15, trim35-44, btr22,
siral1, ly96, cracr2aa, trim35-25, ftr58, btr25, nlrb5, ftr20, ftr27, masp2, si:dkey-183c6.9, c4, si:dkey-29p10.4, trim33l, sanbr, si:ch1073-75o15.3, trim35-33, ftr65, trim35-21, ptenb, si:ch1073-280e3.1, ftr56, trim35-34, btr23, ftr14,
trim25l, ddx41, rnf135, trim35-22, meltf, ftr29, ftr38, trim35-4, ftr87, syk, sirt7, ftr64, ftr30, ftr93, btr09, spi1b, fbxo3, ftr51, btr30, si:ch211-175l6.2, ftr42, ifit12, ftr88, otud6b, il2rb,
ftr13, rag1, ftr84, irak1, gpr183a, ftr72, cftr, serinc5, ftr26, stat6, trim107, ftr36, rnf168, ftr41, il2rgb, ftr85, ftr01, zdhhc1, sbno2a, ftr33, csf1ra, rnf8, wfdc2, ftr66, sbno2b,
ftr80, si:ch211-247l8.10, prmt2, ftr11, si:ch211-66k16.27, trim35-13, tfa, trim35-14, ftr81, myd88, ftr16, cd83, ftr57, btr26, nsmaf, zgc:173581, ftr94, ftr73, si:ch73-364h19.2, tlr9, btr18, ftr24, irak4, btr02, ftr61,
ifnphi3, cgasa, btr24, btr07, ftr76, cybc1, ftr22, apom, si:dkey-219e21.2, ftr91, ifnu, ftr34, clnk, bpifcl, trim35-40, rbm47, ftr23, nlrp3l, colec11, gbp4, masp1, ftr55, ism1, si:ch211-165d12.4, trim35-45,
btr14, ptpn6, ftr95, trim8a, trim65, cd86, btr33, cd7al, ecsit, caspa, zgc:153935, si:ch211-180a12.2, dhx15, rela, fpr1, ftr15, ftr05, trim54, ftr37, si:dkey-46i9.6, si:ch211-216p19.6, bcl10, cracr2ab, ftr07, sting1,
ftr06, hamp, si:dkey-18p12.4, btr05, si:ch211-114c12.5, ftr35, zdhhc11, caiap, ftr02, ftr31, si:dkey-219e21.4, tlr21, ftr03, gbp3, traf6, ifit11
